# pericardial nephrocyte differentiation

Organism: Drosophila melanogaster
Source: Gene Ontology annotations
Aspect: biological process
Evidence codes: IMP mutant phenotype

The process in which a relatively unspecialized cell acquires the specialized structural and/or functional features of a pericardial nephrocyte. A pericardial nephrocyte is an insect renal cell that filters hemolymph and is found with other pericardial nephrocytes in two rows flanking the dorsal vessel. Differentiation includes the processes involved in commitment of a cell to a specific fate and its subsequent development to the mature state.

Genes annotated directly (10):
- dpp (decapentaplegic): involved in, IMP PMID:15286786
- htl (heartless): involved in, IMP PMID:15286786
- Klf15 (Kruppel-like factor 15): involved in, IMP PMID:26301956
- kuz (kuzbanian): involved in, IMP PMID:16713197
- numb (numb): involved in, IMP PMID:16139215
- pnr (pannier): involved in, IMP PMID:12756183; IMP PMID:15286786
- pnt (pointed): involved in, IMP PMID:12756183
- pyr (pyramus): involved in, IMP PMID:19515694
- tin (tinman): involved in, IMP PMID:15286786
- wg (wingless): involved in, IMP PMID:15286786

Identifier: GO:0061320
Parent terms: is a nephrocyte differentiation
